Organism: Homo sapiens
Source: miEAA, NPInter mature

microRNAs (1):
- hsa-miR-339-5p

microRNA set: TCTN3
